# monocyte differentiation

Organism: Mus musculus
Source: miEAA, miRPathDB GO Biological process mature

microRNAs (13):
mmu-miR-135a-5p, mmu-miR-135b-5p, mmu-miR-23a-3p, mmu-miR-23b-3p, mmu-miR-34c-5p, mmu-miR-449a-5p, mmu-miR-449b, mmu-miR-449c-5p, mmu-miR-466n-3p, mmu-miR-511-5p, mmu-miR-532-5p, mmu-miR-582-5p, mmu-miR-669m-3p
